GOBP_POSITIVE_REGULATION_OF_NUCLEOTIDE_CATABOLIC_PROCESS
Homo sapiens, MSigDB 2026.2.Hs, GO biological process

positive regulation of nucleotide catabolic process

Exact source: GO:0030813

Members (25):
- MLXIPL (MLX interacting protein like)
- IGF1 (insulin like growth factor 1)
- GAPDHS (glyceraldehyde-3-phosphate dehydrogenase, spermatogenic)
- ARNT (aryl hydrocarbon receptor nuclear translocator)
- MTOR (mechanistic target of rapamycin kinase)
- P2RX7 (purinergic receptor P2X 7)
- UCHL1 (ubiquitin C-terminal hydrolase L1)
- PFKFB2 (6-phosphofructo-2-kinase/fructose-2,6-biphosphatase 2)
- SRC (SRC proto-oncogene, non-receptor tyrosine kinase)
- PRKAA2 (protein kinase AMP-activated catalytic subunit alpha 2)
- HIF1A (hypoxia inducible factor 1 subunit alpha)
- INSR (insulin receptor)
- IFNG (interferon gamma)
- PFKFB1 (6-phosphofructo-2-kinase/fructose-2,6-biphosphatase 1)
- PRKAA1 (protein kinase AMP-activated catalytic subunit alpha 1)
- MLST8 (MTOR associated protein MLST8)
- PSEN1 (presenilin 1)
- PRXL2C (peroxiredoxin like 2C)
- INS (insulin)
- RPTOR (regulatory associated protein of MTOR complex 1)
- PFKFB3 (6-phosphofructo-2-kinase/fructose-2,6-biphosphatase 3)
- ZBTB20 (zinc finger and BTB domain containing 20)
- PFKFB4 (6-phosphofructo-2-kinase/fructose-2,6-biphosphatase 4)
- SLC4A4 (solute carrier family 4 member 4)
- APP (amyloid beta precursor protein)
